embryonic digestive tract development (GO:0048566)
Homo sapiens, miEAA, GO Annotations indirect mature

microRNAs (195):
hsa-let-7a-5p, hsa-let-7b-5p, hsa-let-7c-5p, hsa-let-7d-5p, hsa-let-7e-5p, hsa-let-7f-5p, hsa-let-7g-5p, hsa-let-7i-5p, hsa-miR-1-3p, hsa-miR-100-3p, hsa-miR-103a-3p, hsa-miR-106a-3p, hsa-miR-106a-5p, hsa-miR-107, hsa-miR-10b-3p, hsa-miR-1208, hsa-miR-122b-3p, hsa-miR-124-3p, hsa-miR-1250-3p, hsa-miR-1256, hsa-miR-125b-5p, hsa-miR-1294, hsa-miR-1301-3p, hsa-miR-130a-3p, hsa-miR-133b,
hsa-miR-137-3p, hsa-miR-141-3p, hsa-miR-142-5p, hsa-miR-143-3p, hsa-miR-145-5p, hsa-miR-146a-5p, hsa-miR-146b-5p, hsa-miR-148a-3p, hsa-miR-148b-3p, hsa-miR-153-5p, hsa-miR-155-5p, hsa-miR-15a-5p, hsa-miR-15b-5p, hsa-miR-16-2-3p, hsa-miR-16-5p, hsa-miR-17-5p, hsa-miR-1827, hsa-miR-187-3p, hsa-miR-193a-3p, hsa-miR-195-5p, hsa-miR-199a-5p, hsa-miR-19a-3p, hsa-miR-200a-3p, hsa-miR-200c-3p, hsa-miR-202-3p,
hsa-miR-203a-3p, hsa-miR-204-5p, hsa-miR-21-3p, hsa-miR-21-5p, hsa-miR-218-5p, hsa-miR-223-5p, hsa-miR-23a-3p, hsa-miR-23a-5p, hsa-miR-23b-5p, hsa-miR-24-3p, hsa-miR-25-3p, hsa-miR-26b-5p, hsa-miR-29b-3p, hsa-miR-302c-3p, hsa-miR-302d-3p, hsa-miR-30c-5p, hsa-miR-31-5p, hsa-miR-3170, hsa-miR-320a-3p, hsa-miR-335-5p, hsa-miR-338-3p, hsa-miR-33a-3p, hsa-miR-342-5p, hsa-miR-34a-5p, hsa-miR-3611,
hsa-miR-3650, hsa-miR-3661, hsa-miR-3679-3p, hsa-miR-3690, hsa-miR-374b-3p, hsa-miR-374c-3p, hsa-miR-375-3p, hsa-miR-378a-3p, hsa-miR-378b, hsa-miR-378c, hsa-miR-378d, hsa-miR-378e, hsa-miR-378f, hsa-miR-378h, hsa-miR-378i, hsa-miR-422a, hsa-miR-423-5p, hsa-miR-424-5p, hsa-miR-4260, hsa-miR-4289, hsa-miR-4307, hsa-miR-4310, hsa-miR-4316, hsa-miR-4426, hsa-miR-4446-5p,
hsa-miR-4455, hsa-miR-4458, hsa-miR-4464, hsa-miR-4482-3p, hsa-miR-4500, hsa-miR-450a-2-3p, hsa-miR-452-5p, hsa-miR-4524a-5p, hsa-miR-4524b-5p, hsa-miR-4530, hsa-miR-4643, hsa-miR-4647, hsa-miR-4649-3p, hsa-miR-4651, hsa-miR-4659a-5p, hsa-miR-4659b-5p, hsa-miR-466, hsa-miR-4662b, hsa-miR-4664-5p, hsa-miR-4677-3p, hsa-miR-4711-5p, hsa-miR-4748, hsa-miR-4776-3p, hsa-miR-4789-3p, hsa-miR-497-5p,
hsa-miR-499a-3p, hsa-miR-499b-3p, hsa-miR-5007-3p, hsa-miR-5009-5p, hsa-miR-503-5p, hsa-miR-505-3p, hsa-miR-506-3p, hsa-miR-510-3p, hsa-miR-520b-3p, hsa-miR-541-3p, hsa-miR-545-5p, hsa-miR-548aa, hsa-miR-548ac, hsa-miR-548ae-3p, hsa-miR-548ah-3p, hsa-miR-548aj-3p, hsa-miR-548am-3p, hsa-miR-548ap-3p, hsa-miR-548aq-3p, hsa-miR-548b-3p, hsa-miR-548bb-3p, hsa-miR-548c-3p, hsa-miR-548d-3p, hsa-miR-548h-3p, hsa-miR-548j-3p,
hsa-miR-548t-3p, hsa-miR-548x-3p, hsa-miR-548z, hsa-miR-5572, hsa-miR-5590-5p, hsa-miR-574-5p, hsa-miR-578, hsa-miR-607, hsa-miR-608, hsa-miR-6132, hsa-miR-619-3p, hsa-miR-622, hsa-miR-631, hsa-miR-646, hsa-miR-6510-5p, hsa-miR-6512-3p, hsa-miR-654-5p, hsa-miR-6720-5p, hsa-miR-6737-5p, hsa-miR-6740-5p, hsa-miR-6747-5p, hsa-miR-6760-3p, hsa-miR-6769a-5p, hsa-miR-6769b-5p, hsa-miR-6792-5p,
hsa-miR-6793-3p, hsa-miR-6812-5p, hsa-miR-6819-5p, hsa-miR-6826-3p, hsa-miR-6832-3p, hsa-miR-6836-5p, hsa-miR-6838-5p, hsa-miR-6855-5p, hsa-miR-6867-5p, hsa-miR-7112-3p, hsa-miR-7157-5p, hsa-miR-7159-3p, hsa-miR-744-5p, hsa-miR-8058, hsa-miR-891b, hsa-miR-92a-2-5p, hsa-miR-92a-3p, hsa-miR-93-5p, hsa-miR-95-5p, hsa-miR-98-5p
